microRNA set: hormone secretion
Species: Mus musculus
Database: miEAA, miRPathDB GO Biological process mature

microRNAs (5):
mmu-miR-151-3p, mmu-miR-206-3p, mmu-miR-3074-1-3p, mmu-miR-378b, mmu-miR-463-3p
